Organism: Homo sapiens
Source: Harmonizome dataset DrugBank Drug Targets
Set type: drug
Association: protein-drug associations by manual literature curation
Measurement: association by literature curation

Genes (20):
- CYP2C8 (cytochrome P450 family 2 subfamily C member 8)
- CHRNA7 (cholinergic receptor nicotinic alpha 7 subunit)
- GRIN2D (glutamate ionotropic receptor NMDA type subunit 2D)
- GRIN2A (glutamate ionotropic receptor NMDA type subunit 2A)
- CHRNA4 (cholinergic receptor nicotinic alpha 4 subunit)
- GRIN2C (glutamate ionotropic receptor NMDA type subunit 2C)
- GRIN3B (glutamate ionotropic receptor NMDA type subunit 3B)
- GRIA2 (glutamate ionotropic receptor AMPA type subunit 2)
- GRIN3A (glutamate ionotropic receptor NMDA type subunit 3A)
- GRIN1 (glutamate ionotropic receptor NMDA type subunit 1)
- GABRA4 (gamma-aminobutyric acid type A receptor subunit alpha4)
- GABRA5 (gamma-aminobutyric acid type A receptor subunit alpha5)
- GABRA2 (gamma-aminobutyric acid type A receptor subunit alpha2)
- GABRA1 (gamma-aminobutyric acid type A receptor subunit alpha1)
- GRIN2B (glutamate ionotropic receptor NMDA type subunit 2B)
- GRIK2 (glutamate ionotropic receptor kainate type subunit 2)
- CYP1A2 (cytochrome P450 family 1 subfamily A member 2)
- GABRA3 (gamma-aminobutyric acid type A receptor subunit alpha3)
- GABRA6 (gamma-aminobutyric acid type A receptor subunit alpha6)
- CYP2C9 (cytochrome P450 family 2 subfamily C member 9)

Gene list: Secobarbital
Link: http://www.drugbank.ca/drugs/DB00418
